GOBP_NEGATIVE_REGULATION_OF_GOLGI_TO_PLASMA_MEMBRANE_PROTEIN_TRANSPORT
Mus musculus, MSigDB 2026.2.Mm, GO biological process

negative regulation of Golgi to plasma membrane protein transport

Exact source: GO:0042997

Members (5):
- Aldh7a1 (aldehyde dehydrogenase family 7, member A1)
- Csk (c-src tyrosine kinase)
- Lypla1 (lysophospholipase 1)
- Lyplal1 (lysophospholipase-like 1)
- Pkdcc (protein kinase domain containing, cytoplasmic)
